microRNA family: miR-317-3p/4943-3p
Species: Drosophila melanogaster
Database: TargetScan Fly 7.2
Method: predicted from conserved seed matches in 3' UTRs; 8mer sites are usually the strongest, then 7mer-m8 and 7mer-A1

Predicted targets whose best site is 7mer-a1 (54):
- Eaat1 (Excitatory amino acid transporter 1)
- ena (enabled)
- ssx (sister-of-Sex-lethal)
- mio (missing oocyte)
- CalpC (Calpain C)
- nemy (no extended memory)
- Atg4a (Autophagy-related 4a)
- CG3558 (uncharacterized protein)
- drn (doctor no)
- bru2 (bruno 2)
- CG46320 (uncharacterized protein)
- PRL-1 (PRL-1 phosphatase)
- Plod (procollagen lysyl hydroxylase)
- CG34451 (uncharacterized protein)
- CG42837 (uncharacterized protein)
- CG3014 (uncharacterized protein)
- CG11158 (uncharacterized protein)
- FMRFaR (FMRFamide Receptor)
- Hel25E (Helicase at 25E)
- ftz-f1 (ftz transcription factor 1)
- Pka-R2 (Protein kinase, cAMP-dependent, regulatory subunit type 2)
- shakB (shaking B)
- CG8112 (uncharacterized protein)
- aop (anterior open)
- Pdha (Pyruvate dehydrogenase E1 alpha subunit)
- hep (hemipterous)
- CycE (Cyclin E)
- CG6650 (uncharacterized protein)
- CG13739 (uncharacterized protein)
- dy (dusky)
- Calx (Na/Ca-exchange protein)
- CG32100 (uncharacterized protein)
- CG7227 (uncharacterized protein)
- Spg7 (Paraplegin)
- CG13579 (uncharacterized protein)
- rin (rasputin)
- mthl1 (methuselah-like 1)
- PIP5K59B (Phosphatidylinositol 4-phosphate 5-kinase 59B)
- CG45100 (uncharacterized protein)
- smog (smog)
- Snap29 (Synaptosomal-associated protein 29kDa)
- Oatp30B (Organic anion transporting polypeptide 30B)
- CG31808 (uncharacterized protein)
- nocte (no circadian temperature entrainment)
- GMF (Glia maturation factor)
- CG14537 (uncharacterized protein)
- CG14200 (uncharacterized protein)
- sd (scalloped)
- CG46309 (uncharacterized protein)
- vnd (ventral nervous system defective)
- kar (karmoisin)
- LRR (Leucine-rich repeat)
- CG13954 (uncharacterized protein)
- CG13743 (uncharacterized protein)

Predicted targets whose best site is 7mer-m8 (75):
Ace Act42A Akt AP-2sigma Appl ATP8B bol br bru1 Bsg CG11110 CG11360 CG11378 CG12773 CG12912 CG14543 CG17068 CG2147 CG31109 CG31358 CG3257 CG33125 CG33181 CG33639 CG34398
CG4238 CG42504 CG42505 CG42613 CG4558 CG4615 CG46321 CG5172 CG5478 CG5805 CG5916 CG6329 CG6966 CG7139 CG9705 Cpr92A Dyrk2 E5 Fit1 fne frm fs(1)K10 fus H15 Hr3
ics Idua Kdm5 lama Lis-1 Mrp5 Myo95E Nhe2 OtopLc Pat1 PIG-Z sand sano sau scb SppL Tnpo Toll-6 unc-5 Unc-76 Vha68-1 VhaSFD wake wcy zld

Predicted targets whose best site is 8mer (72):
- Hr4 (Hormone receptor 4)
- Strn-Mlck (Stretchin-Mlck)
- eas (easily shocked)
- Dph1 (Diphthamide biosynthesis 1)
- dsd (distracted)
- orb2 (orb2)
- Lnk (Lnk)
- Sur-8 (Sur-8)
- CG43732 (uncharacterized protein)
- metro (menage a trois)
- Dora (Dorado)
- CG10512 (uncharacterized protein)
- CG7326 (uncharacterized protein)
- CG3156 (uncharacterized protein)
- hbt (headbutt)
- Oda (Ornithine decarboxylase antizyme)
- ric8a (ric8a)
- CG1764 (uncharacterized protein)
- CG15465 (uncharacterized protein)
- Drak (Death-associated protein kinase related)
- CG18870 (uncharacterized protein)
- mei-P26 (meiotic P26)
- fmt (fiery mountain)
- MRP (Multidrug-Resistance like Protein 1)
- CG10738 (uncharacterized protein)
- CG42404 (uncharacterized protein)
- Pli (Pellino)
- rk (rickets)
- Cpr49Ad (Cuticular protein 49Ad)
- mAChR-B (muscarinic Acetylcholine Receptor, B-type)
- CG45092 (uncharacterized protein)
- DIP-beta (Dpr-interacting protein beta)
- pros (prospero)
- Ubi-p5E (Ubiquitin-5E)
- Gug (Grunge)
- CG14431 (uncharacterized protein)
- Rbp6 (RNA-binding protein 6)
- dco (discs overgrown)
- Cyt-c-p (Cytochrome c proximal)
- TM4SF (Transmembrane 4 superfamily)
- unc-119 (unc-119)
- CG12769 (uncharacterized protein)
- nAChRalpha1 (nicotinic Acetylcholine Receptor alpha1)
- hmw (hemingway)
- rdog (red dog mine)
- HisCl1 (Histamine-gated chloride channel subunit 1)
- csw (corkscrew)
- Sh (Shaker)
- Rgk2 (Rad, Gem/Kir family member 2)
- CG10019 (uncharacterized protein)
- plum (plum)
- Usf (Usf)
- EcR (Ecdysone receptor)
- Fife (fife)
- REPTOR (Repressed by TOR)
- Ak3 (Adenylate kinase 3)
- KCNQ (KCNQ potassium channel)
- wech (wech)
- Rab6 (Rab6)
- CG5001 (uncharacterized protein)
- Cyp18a1 (Cytochrome P450 18a1)
- Ssu72 (Ssu72 CTD phosphatase)
- CG33111 (uncharacterized protein)
- CG42699 (uncharacterized protein)
- CG45263 (uncharacterized protein)
- inc (insomniac)
- CG5554 (uncharacterized protein)
- ChAT (Choline acetyltransferase)
- mbl (muscleblind)
- Pi3K92E (Phosphatidylinositol 3-kinase 92E)
- sdk (sidekick)
- CG12236 (uncharacterized protein)
